response to potassium ion
Homo sapiens, Gene Ontology annotations

Any process that results in a change in state or activity of a cell or an organism (in terms of movement, secretion, enzyme production, gene expression, etc.) as a result of a potassium ion stimulus.

Identifier: GO:0035864
Synonyms: response to K+ ion; response to potassium
Parent terms: is a response to metal ion
Child terms with annotated genes: cellular response to potassium ion (12)
Aspect: biological process
Evidence codes: IEA electronic annotation

Genes annotated directly: involved in, IEA (6):
- ADAMTS13 (ADAM metallopeptidase with thrombospondin type 1 motif 13)
- GNRH1 (gonadotropin releasing hormone 1)
- KCNC1 (potassium voltage-gated channel subfamily C member 1)
- SLC34A1 (solute carrier family 34 member 1)
- KMT2A (lysine methyltransferase 2A)
- SLC26A5 (solute carrier family 26 member 5)

Further genes annotated to more specific terms (12):
CACNA1H, CRHBP, CYP11B1, CYP11B2, DLG2, DLG4, KCNJ10, NEK7, NPTX1, SLC12A2, SOD1, STK39
